# Irritable Mood

Organism: Homo sapiens
Source: Harmonizome dataset DisGeNET Gene-Phenotype Associations
Set type: phenotype
Association: gene-phenotype associations curated from genetic association studies
Measurement: genetic association by data aggregation from genome-wide association and other genetic association studies

Genes (141):
- ABCC8 (ATP binding cassette subfamily C member 8)
- ACOX1 (acyl-CoA oxidase 1)
- ADAR (adenosine deaminase RNA specific)
- AIFM1 (apoptosis inducing factor mitochondria associated 1)
- ALPL (alkaline phosphatase, biomineralization associated)
- AMT (aminomethyltransferase)
- AQP2 (aquaporin 2)
- ARG1 (arginase 1)
- ASAH1 (N-acylsphingosine amidohydrolase 1)
- ASL (argininosuccinate lyase)
- ASS1 (argininosuccinate synthase 1)
- ATP5F1A (ATP synthase F1 subunit alpha)
- AVP (arginine vasopressin)
- AVPR2 (arginine vasopressin receptor 2)
- BMPR1A (bone morphogenetic protein receptor type 1A)
- C4A (complement C4A (Chido/Rodgers blood group))
- C9orf72 (C9orf72-SMCR8 complex subunit)
- CACNA1A (calcium voltage-gated channel subunit alpha1 A)
- CASR (calcium sensing receptor)
- CCR1 (C-C motif chemokine receptor 1)
- CHMP2B (charged multivesicular body protein 2B)
- CLN8 (CLN8 transmembrane ER and ERGIC protein)
- CLP1 (cleavage factor polyribonucleotide kinase subunit 1)
- COG4 (component of oligomeric golgi complex 4)
- CPLX1 (complexin 1)
- CPOX (coproporphyrinogen oxidase)
- CPS1 (carbamoyl-phosphate synthase 1)
- CYP27B1 (cytochrome P450 family 27 subfamily B member 1)
- CYP2R1 (cytochrome P450 family 2 subfamily R member 1)
- DDC (dopa decarboxylase)
- DNMT1 (DNA methyltransferase 1)
- EHMT1 (euchromatic histone lysine methyltransferase 1)
- EPCAM (epithelial cell adhesion molecule)
- ERAP1 (endoplasmic reticulum aminopeptidase 1)
- FAN1 (FANCD2 and FANCI associated nuclease 1)
- FAS (Fas cell surface death receptor)
- FBP1 (fructose-bisphosphatase 1)
- FOXG1 (forkhead box G1)
- GCDH (glutaryl-CoA dehydrogenase)
- GCH1 (GTP cyclohydrolase 1)
- GCSH (glycine cleavage system protein H)
- GLDC (glycine decarboxylase)
- GLRX5 (glutaredoxin 5)
- GNAS (GNAS complex locus)
- GRIA4 (glutamate ionotropic receptor AMPA type subunit 4)
- GRN (granulin precursor)
- GYS2 (glycogen synthase 2)
- HIBCH (3-hydroxyisobutyryl-CoA hydrolase)
- HLA-B (major histocompatibility complex, class I, B)
- HLA-DQB1 (major histocompatibility complex, class II, DQ beta 1)
- HLCS (holocarboxylase synthetase)
- HSPG2 (heparan sulfate proteoglycan 2)
- HTT (huntingtin)
- IBA57 (iron-sulfur cluster assembly factor IBA57)
- IFIH1 (interferon induced with helicase C domain 1)
- IL10 (interleukin 10)
- IL12A (interleukin 12A)
- IL23R (interleukin 23 receptor)
- ITPA (inosine triphosphatase)
- JPH3 (junctophilin 3)
- KLRC4 (killer cell lectin like receptor C4)
- KRAS (KRas proto-oncogene, GTPase)
- MAPT (microtubule associated protein tau)
- MECP2 (methyl-CpG binding protein 2)
- MEFV (MEFV innate immunity regulator, pyrin)
- MLH1 (mutL homolog 1)
- MLH3 (mutL homolog 3)
- MSH2 (mutS homolog 2)
- MSH6 (mutS homolog 6)
- MT-ATP6 (mitochondrially encoded ATP synthase 6)
- NACC1 (nucleus accumbens associated 1)
- NAXD (NAD(P)HX dehydratase)
- NDP (norrin cystine knot growth factor NDP)
- NDUFAF4 (NADH:ubiquinone oxidoreductase complex assembly factor 4)
- NDUFS1 (NADH:ubiquinone oxidoreductase core subunit S1)
- NHLRC2 (NHL repeat containing 2)
- NSDHL (NAD(P) dependent 3-beta-hydroxysteroid dehydrogenase NSDHL)
- NTRK1 (neurotrophic receptor tyrosine kinase 1)
- OTC (ornithine transcarbamylase)
- PAH (phenylalanine hydroxylase)
- PANK2 (pantothenate kinase 2)
- PHGDH (phosphoglycerate dehydrogenase)
- PIK3CA (phosphatidylinositol-4,5-bisphosphate 3-kinase catalytic subunit alpha)
- PMS1 (PMS1 homolog 1, mismatch repair system component)
- PMS2 (PMS1 homolog 2, mismatch repair system component)
- PPT1 (palmitoyl-protein thioesterase 1)
- PRF1 (perforin 1)
- PRND (prion like protein doppel)
- PRNP (prion protein (Kanno blood group))
- PRRT2 (proline rich transmembrane protein 2)
- PSEN1 (presenilin 1)
- PTS (6-pyruvoyltetrahydropterin synthase)
- QDPR (quinoid dihydropteridine reductase)
- RNASEH2A (ribonuclease H2 subunit A)
- RNASEH2B (ribonuclease H2 subunit B)
- RNASEH2C (ribonuclease H2 subunit C)
- RPS20 (ribosomal protein S20)
- SAMHD1 (SAM and HD domain containing deoxynucleoside triphosphate triphosphohydrolase 1)
- SDHA (succinate dehydrogenase complex flavoprotein subunit A)
- SDHAF1 (succinate dehydrogenase complex assembly factor 1)
- SDHB (succinate dehydrogenase complex iron sulfur subunit B)
- SDHD (succinate dehydrogenase complex subunit D)
- SEMA4A (semaphorin 4A)
- SEPSECS (Sep (O-phosphoserine) tRNA:Sec (selenocysteine) tRNA synthase)
- SLC16A2 (solute carrier family 16 member 2)
- SLC19A3 (solute carrier family 19 member 3)
- SLC1A2 (solute carrier family 1 member 2)
- SLC1A4 (solute carrier family 1 member 4)
- SLC25A1 (solute carrier family 25 member 1)
- SLC25A13 (solute carrier family 25 member 13)
- SLC25A19 (solute carrier family 25 member 19)
- SLC25A20 (solute carrier family 25 member 20)
- SLC2A1 (solute carrier family 2 member 1)
- SLC39A4 (solute carrier family 39 member 4)
- SLC46A1 (solute carrier family 46 member 1)
- SLC6A3 (solute carrier family 6 member 3)
- SMARCB1 (SWI/SNF related BAF chromatin remodeling complex subunit B1)
- SQSTM1 (sequestosome 1)
- ST3GAL3 (ST3 beta-galactoside alpha-2,3-sialyltransferase 3)
- ST3GAL5 (ST3 beta-galactoside alpha-2,3-sialyltransferase 5)
- STAT4 (signal transducer and activator of transcription 4)
- STX16 (syntaxin 16)
- SUCLA2 (succinate-CoA ligase ADP-forming subunit beta)
- TBC1D24 (TBC1 domain family member 24)
- TCN2 (transcobalamin 2)
- TGFBR2 (transforming growth factor beta receptor 2)
- TH (tyrosine hydroxylase)
- TK2 (thymidine kinase 2)
- TLR4 (toll like receptor 4)
- TMEM106B (transmembrane protein 106B)
- TMEM237 (transmembrane protein 237)
- TP53 (tumor protein p53)
- TREM2 (triggering receptor expressed on myeloid cells 2)
- TREX1 (three prime repair exonuclease 1)
- TRPV4 (transient receptor potential cation channel subfamily V member 4)
- TYROBP (transmembrane immune signaling adaptor TYROBP)
- UBA5 (ubiquitin like modifier activating enzyme 5)
- UBAC2 (UBA domain containing 2)
- VCP (valosin containing protein)
- VDR (vitamin D receptor)
- VPS53 (VPS53 subunit of GARP complex)

Link: https://www.disgenet.org/browser/0/1/0/C0022107
